Organism: Mus musculus
Source: miEAA, NPInter mature

microRNAs (10):
mmu-miR-668-3p, mmu-miR-15b-3p, mmu-miR-1983, mmu-miR-412-3p, mmu-miR-669o-5p, mmu-miR-224-5p, mmu-miR-467f, mmu-miR-686, mmu-miR-322-3p, mmu-miR-669b-5p

microRNA set: Med1
